Organism: Mus musculus
Source: miEAA, miRWalk GO mature

microRNAs (7):
- mmu-miR-190a-5p
- mmu-miR-324-3p
- mmu-miR-124-3p
- mmu-miR-362-5p
- mmu-miR-17-5p
- mmu-miR-34b-5p
- mmu-miR-1a-3p

microRNA set: GO0007044 cell substrate junction assembly
